Organism: Homo sapiens
Source: GenCC gene-disease validity submissions

Genes (3):
- CEBPA (CCAAT enhancer binding protein alpha): supportive (autosomal dominant, Orphanet) PMID:22649106
- ERCC6L2 (ERCC excision repair 6 like 2): supportive (autosomal dominant, Orphanet) PMID:30936069
- TGM6 (transglutaminase 6): supportive (autosomal dominant, Orphanet) PMID:24755948

Disease: inherited acute myeloid leukemia
Identifier: MONDO:0017893
